Cell type: Stem cells, Limb muscle
Species: Mus musculus
Database: singleCellBase
Subtypes: Mesenchymal stem cells
Papers: Single-cell transcriptomics of 20 Mouse organs creates a Tabula Muris
Tissue: Limb muscle

Markers, PMID 30283141 (1):
- Atxn1 (ataxin 1)
